# positive regulation of pattern recognition receptor signaling pathway

Organism: Canis lupus familiaris
Source: Gene Ontology annotations
Aspect: biological process
Evidence codes: IBA biological aspect of ancestor; IEA electronic annotation

Any process that decreases the rate, frequency or extent of a pattern recognition receptor signaling pathway.

Genes annotated directly (1):
- ZDHHC5 (zDHHC palmitoyltransferase 5): involved in, IBA; IEA

Further genes annotated to more specific terms (53):
- PRKD1 (protein kinase D1)
- RNF39 (ring finger protein 39)
- MYD88 (MYD88 innate immune signal transduction adaptor)
- ZDHHC3 (zinc finger DHHC-type palmitoyltransferase 3)
- PIKFYVE (phosphoinositide kinase, FYVE-type zinc finger containing)
- LBP (lipopolysaccharide binding protein)
- LTF (lactotransferrin)
- ANKRD17 (ankyrin repeat domain 17)
- SYK (spleen associated tyrosine kinase)
- TRIM3 (tripartite motif containing 3)
- MFHAS1 (multifunctional ROCO family signaling regulator 1)
- TLR9 (toll like receptor 9)
- ZCCHC3 (zinc finger CCHC-type containing 3)
- ZDHHC9 (zinc finger DHHC-type palmitoyltransferase 9)
- ZNRF1 (zinc and ring finger 1)
- TAB1 (TGF-beta activated kinase 1 (MAP3K7) binding protein 1)
- EGFR (epidermal growth factor receptor)
- F2RL1 (F2R like trypsin receptor 1)
- RTN4 (reticulon 4)
- USP50 (ubiquitin specific peptidase 50)
- LRCH4 (leucine rich repeats and calponin homology domain containing 4)
- HERC5 (HECT and RLD domain containing E3 ubiquitin protein ligase 5)
- NAGK (N-acetylglucosamine kinase)
- TLR7 (toll like receptor 7)
- PUM2 (pumilio RNA binding family member 2)
- TRIM10 (tripartite motif containing 10)
- MYO1F (myosin IF)
- HMGB1 (high mobility group box 1)
- WDFY1 (WD repeat and FYVE domain containing 1)
- KAT2A (lysine acetyltransferase 2A)
- MARK4 (microtubule affinity regulating kinase 4)
- BTK (Bruton tyrosine kinase)
- PPP2CA (protein phosphatase 2 catalytic subunit alpha)
- CD36 (CD36 molecule)
- TLR8 (toll like receptor 8)
- TLR4 (toll like receptor 4)
- IFI35 (interferon induced protein 35)
- DHX58 (DExH-box helicase 58)
- DHX33 (DEAH-box helicase 33)
- USP15 (ubiquitin specific peptidase 15)
- OR6A2 (olfactory receptor family 6 subfamily A member 2)
- RSAD2 (radical S-adenosyl methionine domain containing 2)
- LATS2 (large tumor suppressor kinase 2)
- TLR1 (toll like receptor 1)
- NEK7 (NIMA related kinase 7)
- LATS1 (large tumor suppressor kinase 1)
- ADCY7 (adenylate cyclase 7)
- MAVS (mitochondrial antiviral signaling protein)
- MSR1 (macrophage scavenger receptor 1)
- SLC46A2 (solute carrier family 46 member 2)
- PTPN22 (protein tyrosine phosphatase non-receptor type 22)
- MARCHF5 (membrane associated ring-CH-type finger 5)
- DHX35 (DEAH-box helicase 35)

Identifier: GO:0062208
Parent terms: is a positive regulation of signal transduction; is a positive regulation of innate immune response; is a regulation of pattern recognition receptor signaling pathway
Regulates: positively regulates pattern recognition receptor signaling pathway
Child terms with annotated genes: positive regulation of toll-like receptor signaling pathway (1); positive regulation of toll-like receptor 2 signaling pathway (3); positive regulation of toll-like receptor 3 signaling pathway (4); positive regulation of toll-like receptor 4 signaling pathway (8); positive regulation of toll-like receptor 7 signaling pathway (2); positive regulation of toll-like receptor 9 signaling pathway (12); positive regulation of nucleotide-binding domain, leucine rich repeat containing receptor signaling pathway (2); positive regulation of inflammasome-mediated signaling pathway (19); positive regulation of cGAS/STING signaling pathway (12); positive regulation of MDA-5 signaling pathway (2); positive regulation of RIG-I signaling pathway (6)
